Organism: Homo sapiens
Source: GTRD 20.06 (part 12 of 13)
Method: at least one ChIP-seq meta-cluster of the factor in the promoter, -1000 to +100 bp from the transcription start site

Bound genes, continued:
RNU6-844P RNU6-84P RNU6-851P RNU6-856P RNU6-859P RNU6-85P RNU6-881P RNU6-883P RNU6-884P RNU6-899P RNU6-89P RNU6-9 RNU6-900P RNU6-908P RNU6-915P RNU6-917P RNU6-919P RNU6-920P RNU6-921P RNU6-923P RNU6-926P RNU6-927P RNU6-929P RNU6-92P RNU6-934P
RNU6-940P RNU6-944P RNU6-947P RNU6-949P RNU6-94P RNU6-951P RNU6-952P RNU6-955P RNU6-957P RNU6-95P RNU6-961P RNU6-972P RNU6-993P RNU6-997P RNU6-999P RNU6ATAC RNU6ATAC11P RNU6ATAC12P RNU6ATAC16P RNU6ATAC17P RNU6ATAC18P RNU6ATAC20P RNU6ATAC21P RNU6ATAC27P RNU6ATAC30P
RNU6ATAC32P RNU6ATAC34P RNU6ATAC38P RNU6ATAC39P RNU6ATAC5P RNU6ATAC7P RNU6ATAC8P RNU7-1 RNU7-103P RNU7-105P RNU7-10P RNU7-113P RNU7-116P RNU7-124P RNU7-125P RNU7-127P RNU7-128P RNU7-136P RNU7-13P RNU7-140P RNU7-14P RNU7-157P RNU7-160P RNU7-170P RNU7-173P
RNU7-182P RNU7-194P RNU7-195P RNU7-196P RNU7-21P RNU7-26P RNU7-27P RNU7-30P RNU7-35P RNU7-53P RNU7-54P RNU7-55P RNU7-57P RNU7-59P RNU7-60P RNU7-61P RNU7-6P RNU7-71P RNU7-73P RNU7-7P RNU7-90P RNU7-92P RNU7-96P RNVU1-1 RNVU1-14
RNVU1-15 RNVU1-19 RNVU1-2 RNVU1-21 RNVU1-22 RNVU1-23 RNVU1-26 RNVU1-27 RNVU1-28 RNVU1-2A RNVU1-3 RNVU1-32 RNVU1-34 RNVU1-4 RNVU1-6 RNVU1-7 RNY1 RNY1P1 RNY1P10 RNY1P14 RNY1P7 RNY1P8 RNY1P9 RNY3 RNY3P11
RNY3P12 RNY3P13 RNY3P15 RNY3P7 RNY4 RNY4P10 RNY4P13 RNY4P14 RNY4P25 RNY4P29 RNY4P30 RNY4P34 RNY4P7 RNY4P9 RO60 ROBO1 ROBO2 ROBO3 ROBO4 ROCK1 ROCK1P1 ROCK2 ROGDI ROM1 ROMO1
ROPN1L ROR1 ROR1-AS1 ROR2 RORA RORA-AS1 RORB RORC ROS1 ROSSALIND RP1 RP1L1 RP2 RP9 RP9P RPA1 RPA2 RPA3 RPAIN RPAP1 RPAP2 RPAP3 RPE RPEL1 RPEP1
RPF1 RPF2 RPF2P2 RPGR RPGRIP1 RPGRIP1L RPH3A RPH3AL RPH3AL-AS1 RPIA RPL10 RPL10A RPL10AP12 RPL10AP13 RPL10AP9 RPL10L RPL10P12 RPL10P15 RPL10P16 RPL10P2 RPL10P7 RPL10P8 RPL11 RPL11P3 RPL12
RPL12P10 RPL12P12 RPL12P20 RPL12P22 RPL12P23 RPL12P24 RPL12P3 RPL12P39 RPL12P49 RPL13 RPL13A RPL13AP11 RPL13AP16 RPL13AP17 RPL13AP19 RPL13AP20 RPL13AP27 RPL13AP6 RPL13P RPL13P10 RPL13P12 RPL13P2 RPL13P4 RPL13P5 RPL13P7
RPL14 RPL14P1 RPL14P4 RPL14P6 RPL15 RPL15P1 RPL15P11 RPL15P13 RPL15P18 RPL15P3 RPL17 RPL17-C18orf32 RPL17P1 RPL17P13 RPL17P15 RPL17P16 RPL17P2 RPL17P20 RPL17P22 RPL17P29 RPL17P30 RPL17P33 RPL17P36 RPL17P4 RPL17P41
RPL17P45 RPL17P47 RPL18 RPL18A RPL18AP1 RPL18AP10 RPL18AP16 RPL18AP2 RPL18AP4 RPL18AP5 RPL18AP6 RPL18AP8 RPL18AP9 RPL18P10 RPL18P11 RPL18P4 RPL19 RPL19P11 RPL19P13 RPL19P19 RPL19P3 RPL19P6 RPL19P7 RPL21 RPL21P1
RPL21P105 RPL21P107 RPL21P109 RPL21P111 RPL21P116 RPL21P12 RPL21P122 RPL21P123 RPL21P124 RPL21P125 RPL21P126 RPL21P133 RPL21P134 RPL21P18 RPL21P19 RPL21P2 RPL21P21 RPL21P23 RPL21P25 RPL21P3 RPL21P42 RPL21P45 RPL21P50 RPL21P55 RPL21P72
RPL21P76 RPL21P78 RPL21P82 RPL21P92 RPL21P94 RPL21P96 RPL21P97 RPL22 RPL22L1 RPL22P16 RPL22P19 RPL23 RPL23A RPL23AP11 RPL23AP12 RPL23AP15 RPL23AP20 RPL23AP21 RPL23AP26 RPL23AP28 RPL23AP31 RPL23AP33 RPL23AP40 RPL23AP41 RPL23AP5
RPL23AP51 RPL23AP65 RPL23AP66 RPL23AP7 RPL23AP77 RPL23AP79 RPL23AP8 RPL23AP82 RPL23AP89 RPL23AP92 RPL23AP94 RPL23P10 RPL23P3 RPL23P6 RPL24 RPL24P2 RPL24P3 RPL24P5 RPL26 RPL26L1 RPL26L1-AS1 RPL26P10 RPL26P11 RPL26P12 RPL26P13
RPL26P25 RPL26P27 RPL26P29 RPL26P3 RPL26P34 RPL26P8 RPL27 RPL27A RPL27AP5 RPL27P1 RPL27P10 RPL27P11 RPL27P12 RPL27P2 RPL27P4 RPL28 RPL29 RPL29P2 RPL29P35 RPL3 RPL30 RPL30P1 RPL30P12 RPL30P13 RPL30P6
RPL30P9 RPL31 RPL31P11 RPL31P14 RPL31P18 RPL31P2 RPL31P21 RPL31P22 RPL31P23 RPL31P24 RPL31P25 RPL31P26 RPL31P28 RPL31P29 RPL31P30 RPL31P4 RPL31P43 RPL31P44 RPL31P46 RPL31P51 RPL31P52 RPL31P56 RPL31P59 RPL31P6 RPL31P7
RPL32 RPL32P1 RPL32P18 RPL32P27 RPL32P3 RPL32P30 RPL32P4 RPL32P6 RPL32P7 RPL34 RPL34-DT RPL34P11 RPL34P13 RPL34P17 RPL34P18 RPL34P23 RPL34P26 RPL34P27 RPL34P30 RPL34P31 RPL34P35 RPL34P4 RPL34P6 RPL35 RPL35A
RPL35AP RPL35AP17 RPL35AP18 RPL35AP26 RPL35AP3 RPL35AP30 RPL35AP37 RPL35AP4 RPL35P5 RPL35P6 RPL36 RPL36A RPL36A-HNRNPH2 RPL36AL RPL36AP14 RPL36AP18 RPL36AP26 RPL36AP27 RPL36AP46 RPL36AP47 RPL36AP48 RPL36AP49 RPL36P10 RPL36P12 RPL36P15
RPL36P19 RPL36P20 RPL36P6 RPL36P7 RPL37 RPL37A RPL37A-DT RPL37AP9 RPL37P11 RPL37P13 RPL37P17 RPL37P18 RPL37P20 RPL37P5 RPL37P6 RPL37P9 RPL38 RPL39 RPL39L RPL39P28 RPL3L RPL3P11 RPL3P2 RPL3P4 RPL3P8
RPL4 RPL41 RPL4P4 RPL4P5 RPL4P6 RPL5 RPL5P11 RPL5P13 RPL5P24 RPL5P25 RPL5P30 RPL5P31 RPL5P32 RPL5P33 RPL5P34 RPL6 RPL6P12 RPL6P27 RPL6P3 RPL6P31 RPL6P32 RPL7 RPL7A RPL7AP12 RPL7AP13
RPL7AP21 RPL7AP22 RPL7AP31 RPL7AP36 RPL7AP39 RPL7AP40 RPL7AP47 RPL7AP5 RPL7AP52 RPL7AP54 RPL7AP58 RPL7AP60 RPL7AP64 RPL7AP66 RPL7AP73 RPL7AP74 RPL7AP79 RPL7AP8 RPL7AP80 RPL7AP82 RPL7AP83 RPL7L1 RPL7L1P2 RPL7L1P21 RPL7L1P8
RPL7P13 RPL7P25 RPL7P29 RPL7P3 RPL7P30 RPL7P33 RPL7P35 RPL7P4 RPL7P44 RPL7P5 RPL7P50 RPL7P54 RPL7P55 RPL7P60 RPL7P7 RPL8 RPL8P2 RPL8P4 RPL8P5 RPL9 RPL9P10 RPL9P11 RPL9P14 RPL9P16 RPL9P18
RPL9P24 RPL9P33 RPLP0 RPLP0P10 RPLP0P12 RPLP0P2 RPLP0P4 RPLP0P6 RPLP1 RPLP1P10 RPLP1P13 RPLP2 RPLP2P4 RPN1 RPN2 RPP14 RPP21 RPP25 RPP25L RPP30 RPP38 RPP38-DT RPP40 RPPH1 RPRD1A
RPRD1B RPRD2 RPRM RPRML RPS10 RPS10-NUDT3 RPS10P1 RPS10P11 RPS10P13 RPS10P26 RPS10P27 RPS10P3 RPS10P30 RPS11 RPS11P5 RPS12 RPS12P15 RPS12P18 RPS12P24 RPS12P28 RPS12P31 RPS12P6 RPS13 RPS13P1 RPS13P4
RPS13P8 RPS14 RPS14P6 RPS15 RPS15A RPS15AP1 RPS15AP11 RPS15AP15 RPS15AP18 RPS15AP19 RPS15AP20 RPS15AP29 RPS15AP30 RPS15AP34 RPS15AP35 RPS15AP5 RPS15P1 RPS15P2 RPS15P9 RPS16 RPS16P2 RPS16P3 RPS16P6 RPS16P7 RPS17
RPS17P1 RPS17P10 RPS17P15 RPS17P16 RPS17P17 RPS17P6 RPS18 RPS18P13 RPS18P3 RPS18P4 RPS18P6 RPS19 RPS19BP1 RPS19P1 RPS19P6 RPS2 RPS20 RPS20P17 RPS20P20 RPS20P23 RPS20P28 RPS20P29 RPS20P31 RPS20P33 RPS20P6
RPS21 RPS21-DT RPS21P1 RPS21P5 RPS23 RPS23P1 RPS23P5 RPS23P8 RPS23P9 RPS24 RPS25 RPS25P7 RPS26 RPS26P21 RPS26P4 RPS26P57 RPS26P9 RPS27 RPS27A RPS27AP19 RPS27AP3 RPS27AP4 RPS27AP6 RPS27L RPS27P26
RPS27P27 RPS27P30 RPS28 RPS29 RPS29P14 RPS29P22 RPS29P26 RPS29P27 RPS29P31 RPS29P33 RPS29P6 RPS2P1 RPS2P10 RPS2P13 RPS2P14 RPS2P29 RPS2P3 RPS2P30 RPS2P31 RPS2P32 RPS2P34 RPS2P35 RPS2P36 RPS2P37 RPS2P4
RPS2P40 RPS2P45 RPS2P46 RPS2P47 RPS2P48 RPS2P50 RPS2P52 RPS2P54 RPS2P57 RPS2P6 RPS3 RPS3A RPS3AP1 RPS3AP12 RPS3AP18 RPS3AP22 RPS3AP26 RPS3AP28 RPS3AP37 RPS3AP4 RPS3AP44 RPS3AP47 RPS3AP49 RPS3P2 RPS3P5
RPS3P6 RPS4X RPS4XP10 RPS4XP15 RPS4XP16 RPS4XP17 RPS4XP18 RPS4XP19 RPS4XP20 RPS4XP4 RPS4XP6 RPS4XP8 RPS4Y1 RPS4Y1P1 RPS5 RPS5P5 RPS5P6 RPS5P8 RPS6 RPS6KA1 RPS6KA2 RPS6KA2-IT1 RPS6KA3 RPS6KA4 RPS6KA5
RPS6KA6 RPS6KB1 RPS6KB2 RPS6KC1 RPS6KL1 RPS6P1 RPS6P17 RPS6P21 RPS6P23 RPS6P24 RPS6P25 RPS6P3 RPS6P5 RPS6P8 RPS6P9 RPS7 RPS7P1 RPS7P5 RPS7P8 RPS8 RPS8P1 RPS8P5 RPS8P6 RPS9 RPSA
RPSAP1 RPSAP11 RPSAP18 RPSAP25 RPSAP31 RPSAP33 RPSAP40 RPSAP48 RPSAP5 RPSAP51 RPSAP52 RPSAP54 RPSAP57 RPSAP60 RPSAP65 RPSAP70 RPSAP74 RPTN RPTOR RPUSD1 RPUSD2 RPUSD3 RPUSD4 RRAD RRAGA
RRAGB RRAGC RRAGC-DT RRAGD RRAS RRAS2 RRBP1 RREB1 RRM1 RRM2 RRM2B RRM2P2 RRN3 RRN3P1 RRN3P4 RRP1 RRP12 RRP15 RRP1B RRP36 RRP7A RRP7BP RRP8 RRP9 RRS1
RRS1-DT RSAD1 RSAD2 RSBN1 RSBN1L RSF1 RSKR RSL1D1 RSL24D1 RSPH1 RSPH1-DT RSPH14 RSPH3 RSPH4A RSPH6A RSPH9 RSPO1 RSPO2 RSPO3 RSPO4 RSPRY1 RSRC1 RSRC2 RSRP1 RSU1
RTBDN RTBDN-AS1 RTCA RTCB RTEL1 RTEL1-TNFRSF6B RTF1 RTF2 RTKN RTKN2 RTL10 RTL3 RTL5 RTL6 RTL8A RTL8B RTL8C RTL9 RTN1 RTN2 RTN3 RTN4 RTN4IP1 RTN4R RTN4RL1
RTN4RL1-AS1 RTN4RL2 RTP1 RTP2 RTP3 RTP4 RTP5 RTRAF RTTN RUBCN RUBCNL RUFY1 RUFY2 RUFY3 RUFY4 RUMY1 RUMY2 RUNDC1 RUNDC3A RUNDC3B RUNX1T1 RUNX2 RUNX3 RUSC1 RUSC1-AS1
RUSC2 RUSF1 RUSF1-DT RUVBL1 RUVBL1-AS1 RUVBL2 RWDD1 RWDD2A RWDD3 RWDD3-DT RWDD4 RXFP1 RXFP3 RXFP4 RXRA RXRB RXRG RXYLT1 RXYLT1-AS1 RYK RYR1 RYR2 RYR3 RYR3-DT S100A1
S100A10 S100A11 S100A11P5 S100A12 S100A13 S100A14 S100A15A S100A16 S100A2 S100A3 S100A4 S100A5 S100A6 S100A7A S100A8 S100A9 S100B S100P S100PBP S100Z S1PR1 S1PR2 S1PR3 S1PR4 S1PR5
SAA1 SAA2 SAA2-SAA4 SAAL1 SAC3D1 SACK1A SACK1B SACK1C SACK1D SACK1E SACK1F SACK1G SACK1H SACM1L SACS SACS-AS1 SAE1 SAFB SAFB2 SAG SAGE1 SAILR SALL1 SALL2 SALL3
SALL4 SALL4P5 SALRNA2 SAMD10 SAMD11 SAMD11P1 SAMD12 SAMD13 SAMD14 SAMD15 SAMD3 SAMD4A SAMD4B SAMD5 SAMD7 SAMD8 SAMD9 SAMHD1 SAMM50 SAMM50P1 SAMMSON SAMSN1 SAMSN1-AS1 SAMTOR SANBR
SAP130 SAP18 SAP25 SAP30 SAP30-DT SAP30BP SAP30BP-AS1 SAP30L SAP30L-AS1 SAPCD1 SAPCD2 SAPCD2P2 SAR1A SAR1B SARAF SARDH SARM1 SARNP SARS1 SARS2 SART1 SART3 SASH1 SASH3 SASS6
SAT1 SAT1-DT SAT2 SATB1 SATB2 SATB2-AS1 SATL1 SAV1 SAXO1 SAXO2 SAXO3 SAXO4 SAXO5 SAXO6 SAYSD1 SBDS SBDSP1 SBF1 SBF1P1 SBF1P2 SBF2 SBF2-AS1 SBK1 SBK2 SBNO1
SBNO1-AS1 SBNO2 SBSN SBSPON SC5D SCAANT1 SCAF1 SCAF11 SCAF4 SCAF8 SCAI SCAMP1 SCAMP1-AS1 SCAMP2 SCAMP3 SCAMP4 SCAMP5 SCAND1 SCAND3 SCAND3-AS1 SCAP SCAPER SCARA3 SCARA5 SCARB1
SCARB2 SCARF1 SCARF2 SCARNA11 SCARNA12 SCARNA13 SCARNA16 SCARNA17 SCARNA18B SCARNA2 SCARNA20 SCARNA21 SCARNA22 SCARNA4 SCARNA5 SCARNA8 SCART1 SCAT1 SCAT2 SCAT8 SCCPDH SCD SCD5 SCDAL SCFD1
SCFD2 SCFD2-AS1 SCG2 SCG3 SCG5 SCGB1A1 SCGB1C1 SCGB1C2 SCGB1D1 SCGB1D2 SCGB2A1 SCGB2B2 SCGB3A1 SCGN SCHIP1 SCIMP SCIN SCIRT SCLT1 SCLY SCMH1 SCMH1-DT SCML1 SCML2 SCML4
SCN10A SCN11A SCN1A SCN1B SCN2A SCN2B SCN3A SCN3B SCN4A SCN4B SCN5A SCN7A SCN8A SCN9A SCNN1A SCNN1B SCNN1D SCNN1G SCO1 SCO2 SCOC SCP2 SCPEP1 SCRG1 SCRIB
SCRN1 SCRN2 SCRN3 SCRT1 SCRT2 SCT SCTR SCTR-AS1 SCUBE1 SCUBE1-AS1 SCUBE1-AS2 SCUBE2 SCUBE3 SCX SCYL1 SCYL2 SCYL2P1 SCYL3 SDAD1 SDAD1P1 SDC1 SDC2 SDC3 SDC4 SDCBP
SDCBP2 SDCBP2-AS1 SDCBP2P1 SDCCAG8 SDE2 SDF2 SDF2L1 SDF4 SDHA SDHAF1 SDHAF2 SDHAF3 SDHAF4 SDHAP1 SDHAP2 SDHAP3 SDHAP4 SDHB SDHBP1 SDHC SDHD SDK1 SDK1-AS1 SDK2 SDR16C5
SDR16C6P SDR39U1 SDR42E1 SDR9C7 SDS SDSL SEBOX SEC11A SEC11C SEC13 SEC14L1 SEC14L2 SEC14L3 SEC14L4 SEC14L5 SEC16A SEC1P SEC22A SEC22B SEC22C SEC23A SEC23A-AS1 SEC23B SEC23IP SEC24A
SEC24B SEC24B-AS1 SEC24C SEC24D SEC31A SEC31B SEC61A1 SEC61A2 SEC61B SEC61G SEC61G-DT SEC62 SEC63 SECISBP2 SECISBP2L SECTM1 SEH1L SEL1L SEL1L2 SEL1L3 SELENBP1 SELENOF SELENOH SELENOI SELENOK
SELENOM SELENON SELENOO SELENOOLP SELENOP SELENOS SELENOT SELENOV SELENOW SELL SELP SELPLG SEM1 SEMA3A SEMA3B SEMA3C SEMA3D SEMA3E SEMA3F SEMA3F-AS1 SEMA3G SEMA4A SEMA4B SEMA4C SEMA4D
SEMA4F SEMA4G SEMA5A SEMA5B SEMA6A SEMA6A-AS2 SEMA6B SEMA6C SEMA6D SEMA6D-AS2 SEMA7A SENCR SENP1 SENP2 SENP3 SENP5 SENP6 SENP7 SENP8 SEPHS1 SEPHS1P6 SEPHS2 SEPSECS SEPTIN1 SEPTIN10
SEPTIN11 SEPTIN12 SEPTIN14 SEPTIN2 SEPTIN3 SEPTIN4 SEPTIN4-AS1 SEPTIN5 SEPTIN6 SEPTIN7 SEPTIN7-DT SEPTIN7P1 SEPTIN7P11 SEPTIN7P12 SEPTIN7P13 SEPTIN7P2 SEPTIN7P3 SEPTIN7P6 SEPTIN7P7 SEPTIN7P9 SEPTIN8 SEPTIN9 SEPTIN9-DT SERAC1 SERBP1
SERF2 SERGEF SERHL SERHL2 SERINC1 SERINC2 SERINC3 SERINC4 SERINC5 SERP1 SERP2 SERPINA1 SERPINA10 SERPINA13P SERPINA2 SERPINA3 SERPINA5 SERPINA6 SERPINA7 SERPINA9 SERPINB1 SERPINB11 SERPINB13 SERPINB2 SERPINB5
SERPINB6 SERPINB7 SERPINB8 SERPINB8P1 SERPINB9 SERPINC1 SERPIND1 SERPINE1 SERPINE2 SERPINE3 SERPINF1 SERPINF2 SERPING1 SERPINH1 SERPINI1 SERTAD1 SERTAD2 SERTAD3 SERTAD3-AS1 SERTAD4 SERTM1 SERTM2 SESN1 SESN2 SESN3
SESTD1 SET SETBP1 SETBP1-DT SETD1A SETD1B SETD2 SETD3 SETD4 SETD5 SETD6 SETD9 SETDB1 SETDB2 SETMAR SETP11 SETSIP SETX SEZ6 SEZ6L SEZ6L2 SF1 SF3A1 SF3A2 SF3A3
SF3A3P1 SF3B1 SF3B2 SF3B3 SF3B4 SF3B4P1 SF3B5 SF3B6 SFI1 SFMBT1 SFMBT2 SFN SFPQ SFR1 SFRP1 SFRP2 SFRP4 SFRP5 SFSWAP SFT2D1 SFT2D2 SFT2D3 SFTA1P SFTA2 SFTA3
SFTPA1 SFTPB SFTPC SFTPD SFXN1 SFXN2 SFXN3 SFXN4 SFXN5 SGCA SGCB SGCD SGCE SGCG SGCZ SGF29 SGIP1 SGK1 SGK2 SGK3 SGMS1 SGMS2 SGO1 SGO1P1 SGO2
SGPL1 SGPP1 SGPP2 SGSH SGSM1 SGSM2 SGSM3 SGTA SGTB SH2B1 SH2B2 SH2B3 SH2D1A SH2D1B SH2D2A SH2D3A SH2D3C SH2D4A SH2D4B SH2D5 SH2D6 SH2D7 SH3BGR SH3BGRL SH3BGRL2
SH3BGRL3 SH3BP1 SH3BP2 SH3BP4 SH3BP5 SH3BP5-AS1 SH3BP5L SH3D19 SH3GL1 SH3GL2 SH3GL3 SH3GLB1 SH3GLB2 SH3KBP1 SH3PXD2A SH3PXD2A-AS1 SH3PXD2B SH3RF1 SH3RF2 SH3RF3 SH3TC1 SH3TC2 SH3TC2-DT SH3YL1 SHANK1
SHANK2 SHANK2-AS1 SHANK2-AS3 SHARPIN SHB SHBG SHC1 SHC2 SHC3 SHC4 SHCBP1 SHCBP1L SHD SHE SHF SHFL SHH SHISA2 SHISA3 SHISA4 SHISA5 SHISA6 SHISA7 SHISA8 SHISA9
SHISAL1 SHISAL2A SHISAL2B SHKBP1 SHLD1 SHLD2 SHLD3 SHMT1 SHMT2 SHOC1 SHOC2 SHOX2 SHPK SHPRH SHQ1 SHROOM1 SHROOM2 SHROOM3 SHROOM4 SHTN1 SIAE SIAH1 SIAH2 SIAH3 SIDT1
SIDT2 SIGIRR SIGLEC1 SIGLEC10 SIGLEC11 SIGLEC12 SIGLEC14 SIGLEC15 SIGLEC17P SIGLEC5 SIGLEC6 SIGLEC7 SIGLEC8 SIGLEC9 SIGLECL1 SIGMAR1 SIK2 SIK3 SIKE1 SIL1 SIM1 SIM2 SIMC1 SIN3A SIN3B
SINHCAF SIPA1 SIPA1L1 SIPA1L1-AS1 SIPA1L2 SIPA1L3 SIRAL1 SIRAL2 SIRLNT SIRPA SIRPB1 SIRPB2 SIRPD SIRPG SIRPG-AS1 SIRT1 SIRT2 SIRT3 SIRT4 SIRT5 SIRT6 SIRT7 SIT1 SIVA1 SIX1
SIX2 SIX3 SIX3-AS1 SIX4 SIX5 SIX6 SKA1 SKA2 SKA3 SKAP1 SKAP1-AS2 SKAP2 SKI SKIC2 SKIC3 SKIC8 SKIDA1 SKIL SKOR1 SKOR1-AS1 SKOR2 SKP1 SKP2 SLA SLA2
SLAIN1 SLAIN2 SLAMF1 SLAMF6 SLAMF7 SLAMF8 SLAMF9 SLBP SLC10A3 SLC10A4 SLC10A5 SLC10A6 SLC10A7 SLC11A1 SLC11A2 SLC12A1 SLC12A2 SLC12A2-DT SLC12A3 SLC12A4 SLC12A5 SLC12A5-AS1 SLC12A6 SLC12A7 SLC12A8
SLC12A9 SLC12A9-AS1 SLC13A1 SLC13A3 SLC13A4 SLC13A5 SLC14A1 SLC14A2 SLC15A1 SLC15A2 SLC15A3 SLC15A4 SLC16A1 SLC16A10 SLC16A11 SLC16A12 SLC16A12-AS1 SLC16A13 SLC16A14 SLC16A1P1 SLC16A2 SLC16A3 SLC16A4 SLC16A5 SLC16A6
SLC16A7 SLC16A8 SLC16A9 SLC17A1 SLC17A2 SLC17A3 SLC17A5 SLC17A6 SLC17A6-DT SLC17A7 SLC17A8 SLC17A9 SLC18A1 SLC18A2 SLC18A2-AS1 SLC18A3 SLC18B1 SLC19A1 SLC19A2 SLC19A3 SLC1A1 SLC1A2 SLC1A2-AS1 SLC1A2-AS2 SLC1A3
SLC1A3-AS1 SLC1A4 SLC1A5 SLC1A6 SLC1A7 SLC20A1 SLC20A2 SLC22A1 SLC22A10 SLC22A11 SLC22A12 SLC22A13 SLC22A14 SLC22A15 SLC22A16 SLC22A17 SLC22A2 SLC22A20P SLC22A23 SLC22A3 SLC22A31 SLC22A4 SLC22A5 SLC22A7 SLC22A8
SLC23A1 SLC23A2 SLC23A3 SLC24A1 SLC24A3 SLC24A4 SLC24A5 SLC25A1 SLC25A10 SLC25A11 SLC25A12 SLC25A13 SLC25A14 SLC25A15 SLC25A16 SLC25A17 SLC25A18 SLC25A19 SLC25A1P5 SLC25A2 SLC25A20 SLC25A21 SLC25A21-AS1 SLC25A22 SLC25A23
SLC25A24 SLC25A25 SLC25A26 SLC25A27 SLC25A28 SLC25A29 SLC25A3 SLC25A30 SLC25A32 SLC25A33 SLC25A34 SLC25A35 SLC25A36 SLC25A37 SLC25A38 SLC25A39 SLC25A39P2 SLC25A3P1 SLC25A4 SLC25A40 SLC25A41 SLC25A42 SLC25A43 SLC25A44 SLC25A45
SLC25A46 SLC25A47 SLC25A48 SLC25A5 SLC25A5-AS1 SLC25A51 SLC25A51P4 SLC25A52 SLC25A53 SLC25A5P5 SLC25A6 SLC25A6P1 SLC25A6P3 SLC25A6P6 SLC26A1 SLC26A10P SLC26A11 SLC26A2 SLC26A4 SLC26A5 SLC26A5-AS1 SLC26A6 SLC26A8 SLC26A9 SLC27A1
SLC27A2 SLC27A3 SLC27A4 SLC27A5 SLC27A6 SLC28A1 SLC28A2-AS1 SLC28A3 SLC28A3-AS1 SLC29A1 SLC29A2 SLC29A3 SLC29A4 SLC2A1 SLC2A1-DT SLC2A10 SLC2A11 SLC2A13 SLC2A14 SLC2A2 SLC2A3 SLC2A4 SLC2A4RG SLC2A5 SLC2A6
SLC2A7 SLC2A8 SLC2A9 SLC2A9-AS1 SLC30A1 SLC30A10 SLC30A2 SLC30A3 SLC30A4 SLC30A5 SLC30A6 SLC30A6-DT SLC30A6P1 SLC30A7 SLC30A9 SLC31A1 SLC31A2 SLC32A1 SLC33A1 SLC33A2 SLC34A1 SLC34A2 SLC34A3 SLC35A1 SLC35A2
SLC35A3 SLC35A4 SLC35A5 SLC35B1 SLC35B2 SLC35B3 SLC35B4 SLC35C1 SLC35D1 SLC35D2 SLC35D3 SLC35D4 SLC35E1 SLC35E2B SLC35E3 SLC35E4 SLC35F1 SLC35F2 SLC35F3 SLC35F4 SLC35F5 SLC35F6 SLC35G1 SLC35G2 SLC35G4
SLC35G5 SLC35H1 SLC36A1 SLC36A2 SLC36A3 SLC36A4 SLC37A1 SLC37A2 SLC37A3 SLC37A4 SLC38A1 SLC38A10 SLC38A11 SLC38A12 SLC38A2 SLC38A2-AS1 SLC38A3 SLC38A4 SLC38A4-AS1 SLC38A5 SLC38A6 SLC38A7 SLC38A8 SLC38A9 SLC39A1
SLC39A10 SLC39A11 SLC39A12-AS1 SLC39A13 SLC39A13-AS1 SLC39A14 SLC39A2 SLC39A3 SLC39A4 SLC39A5 SLC39A6 SLC39A7 SLC39A8 SLC39A9 SLC3A2 SLC40A1 SLC41A1 SLC41A2 SLC41A3 SLC41A3-AS1 SLC43A1 SLC43A2 SLC43A3 SLC44A1 SLC44A2
SLC44A3 SLC44A3-AS1 SLC44A4 SLC45A1 SLC45A2 SLC45A3 SLC45A4 SLC45A4-AS1 SLC46A1 SLC46A2 SLC46A3 SLC47A1 SLC47A1P1 SLC47A2 SLC48A1 SLC49A3 SLC49A4 SLC4A1 SLC4A10 SLC4A11 SLC4A1AP SLC4A1APP2 SLC4A2 SLC4A3 SLC4A4
SLC4A5 SLC4A7 SLC4A8 SLC4A8-AS1 SLC4A9 SLC50A1 SLC51A SLC51B SLC52A1 SLC52A2 SLC52A3 SLC5A1 SLC5A10 SLC5A11 SLC5A2 SLC5A3 SLC5A4-AS1 SLC5A5 SLC5A6 SLC5A7 SLC5A9 SLC60A1 SLC60A2 SLC60A2-DT SLC60A2P1
SLC61A1 SLC66A1 SLC66A1LP SLC66A2 SLC66A2P1 SLC66A3 SLC67A1 SLC67A1-AS SLC67A2 SLC68A1 SLC6A1 SLC6A11 SLC6A12 SLC6A12-AS1 SLC6A13 SLC6A14 SLC6A15 SLC6A16 SLC6A17 SLC6A17-AS1 SLC6A18 SLC6A19 SLC6A2 SLC6A20 SLC6A3
SLC6A4 SLC6A5 SLC6A6 SLC6A8 SLC6A9 SLC71A1 SLC71A2 SLC71A3P SLC75A1 SLC7A1 SLC7A10 SLC7A11 SLC7A11-AS1 SLC7A13 SLC7A14 SLC7A15P SLC7A2 SLC7A2-IT1 SLC7A3 SLC7A4 SLC7A5 SLC7A5-AS1 SLC7A5P1 SLC7A6 SLC7A6OS
SLC7A7 SLC7A8 SLC7A9 SLC8A1 SLC8A2 SLC8A3 SLC8B1 SLC9A1 SLC9A2 SLC9A3 SLC9A3-OT1 SLC9A3P3 SLC9A4 SLC9A5 SLC9A6 SLC9A7 SLC9A7P1 SLC9A8 SLC9A9 SLC9B1 SLC9B2 SLC9C2 SLC9D1 SLCO1A2 SLCO1C1
SLCO2A1 SLCO2B1 SLCO3A1 SLCO4A1 SLCO4A1-AS1 SLCO4C1 SLCO5A1 SLCO5A1-AS1 SLEAR SLED1 SLF1 SLF2 SLFN11 SLFN12 SLFN12L SLFN13 SLFN5 SLFNL1 SLFNL1-AS1 SLIRP SLIRP-OT1 SLIT1 SLIT1-AS1 SLIT2 SLIT3
SLITRK1 SLITRK3 SLITRK4 SLITRK5 SLITRK6 SLK SLMAP SLN SLPI SLTM SLU7 SLURP1 SLX4 SLX4IP SLX9 SMAD1 SMAD2 SMAD3 SMAD3-AS1 SMAD4 SMAD5 SMAD6 SMAD7 SMAD9 SMAGP
SMAP1 SMAP2 SMARCA1 SMARCA2 SMARCA4 SMARCA5 SMARCAD1 SMARCAD1-DT SMARCAL1 SMARCB1 SMARCC1 SMARCC2 SMARCD1 SMARCD2 SMARCD3 SMARCE1 SMARCE1P5 SMARCE1P7 SMASR SMBD1P SMC1A SMC1B SMC2 SMC3 SMC4
SMC5 SMC6 SMCHD1 SMCO1 SMCO2 SMCO3 SMCO4 SMCR5 SMCR8 SMDT1 SMG1 SMG1P1 SMG1P3 SMG1P4 SMG1P5 SMG5 SMG6 SMG7 SMG7-AS1 SMG8 SMG9 SMIM1 SMIM10 SMIM10L1 SMIM10L2A
SMIM10L2B SMIM11P2 SMIM12 SMIM13 SMIM14 SMIM14-DT SMIM15 SMIM15P2 SMIM17 SMIM19 SMIM2-AS1 SMIM20 SMIM22 SMIM23 SMIM24 SMIM26 SMIM28 SMIM29 SMIM29-AS1 SMIM30 SMIM31 SMIM32 SMIM35 SMIM36 SMIM43
SMIM45 SMIM47 SMIM5 SMIM7 SMIM9 SMKR1 SMN2 SMNDC1 SMO SMOC1 SMOC2 SMOX SMPD1 SMPD2 SMPD3 SMPD4 SMPD4BP SMPD4P1 SMPDL3A SMPDL3B SMS SMTN SMTNL2 SMU1 SMUG1
SMURF1 SMURF2 SMYD1 SMYD2 SMYD3 SMYD4 SMYD5 SNAI1 SNAI2 SNAI3 SNAI3-AS1 SNAP23 SNAP23P1 SNAP25 SNAP25-AS1 SNAP29 SNAP47 SNAP91 SNAPC1 SNAPC2 SNAPC3 SNAPC4 SNAPC5 SNAPC5P1 SNAPIN
SNCA SNCA-AS1 SNCAIP SNCAIP-AS2 SNCAIP-AS3 SNCB SNCG SND1 SNED1 SNF8 SNHG1 SNHG10 SNHG11 SNHG12 SNHG15 SNHG16 SNHG17 SNHG18 SNHG19 SNHG20 SNHG21 SNHG25 SNHG26 SNHG28 SNHG29
SNHG3 SNHG31 SNHG32 SNHG33 SNHG4 SNHG5 SNHG7 SNHG8 SNIP1 SNN SNORA1 SNORA10 SNORA11 SNORA11B SNORA11F SNORA11G SNORA13 SNORA14A SNORA14B SNORA15 SNORA16A SNORA16B SNORA17A SNORA17B SNORA1B
SNORA21 SNORA21B SNORA22 SNORA24 SNORA24B SNORA25B SNORA26 SNORA27 SNORA28 SNORA2B SNORA2C SNORA30 SNORA31 SNORA33 SNORA37 SNORA38 SNORA38B SNORA3A SNORA4 SNORA40 SNORA41 SNORA44 SNORA47 SNORA48 SNORA49
SNORA50A SNORA50C SNORA50D SNORA51 SNORA52 SNORA55 SNORA56 SNORA57 SNORA59A SNORA5A SNORA5C SNORA60 SNORA61 SNORA62 SNORA63 SNORA63B SNORA64 SNORA65 SNORA66 SNORA67 SNORA68 SNORA68B SNORA70 SNORA70D SNORA70E
SNORA70G SNORA70J SNORA71A SNORA71D SNORA71E SNORA73 SNORA73A SNORA73B SNORA74 SNORA74A SNORA74B SNORA74C-1 SNORA74D SNORA75 SNORA75B SNORA77B SNORA78 SNORA7A SNORA8 SNORA80A SNORA80B SNORA80D SNORA80E SNORA81 SNORA84
SNORA9 SNORC SNORD10 SNORD100 SNORD101 SNORD102 SNORD104 SNORD105 SNORD105B SNORD108 SNORD110 SNORD112 SNORD113-1 SNORD113-3 SNORD114-15 SNORD114-26 SNORD114-30 SNORD115-10 SNORD115-11 SNORD115-12 SNORD115-14 SNORD115-18 SNORD115-19 SNORD115-2 SNORD115-22
SNORD115-24 SNORD115-26 SNORD115-28 SNORD115-3 SNORD115-30 SNORD115-33 SNORD115-35 SNORD115-36 SNORD115-37 SNORD115-38 SNORD115-39 SNORD115-4 SNORD115-40 SNORD115-42 SNORD115-5 SNORD115-6 SNORD115-8 SNORD116-12 SNORD116-13 SNORD116-14 SNORD116-15 SNORD116-18 SNORD116-2 SNORD116-20 SNORD116-21
SNORD116-24 SNORD116-25 SNORD116-3 SNORD116-4 SNORD116-6 SNORD118 SNORD12 SNORD121A SNORD124 SNORD125 SNORD127 SNORD12B SNORD12C SNORD13 SNORD13D SNORD13P1 SNORD13P3 SNORD14A SNORD14B SNORD14C SNORD14D SNORD14E SNORD15A SNORD15B SNORD16
SNORD17 SNORD18A SNORD19 SNORD19C SNORD1A SNORD1B SNORD1C SNORD2 SNORD20 SNORD21 SNORD22 SNORD23 SNORD24 SNORD25 SNORD26 SNORD27 SNORD28 SNORD28B SNORD30 SNORD31B SNORD32A SNORD33 SNORD34 SNORD35A SNORD35B
SNORD36B SNORD37 SNORD38A SNORD38B SNORD3D SNORD3E SNORD3H SNORD3J SNORD3P1 SNORD41 SNORD42A SNORD42B SNORD43 SNORD45A SNORD45C SNORD46 SNORD48 SNORD49A SNORD4A SNORD4B SNORD50B SNORD51 SNORD52 SNORD53 SNORD53B
SNORD54 SNORD55 SNORD56 SNORD56B SNORD57 SNORD58A SNORD58B SNORD59A SNORD6 SNORD60 SNORD61 SNORD62A SNORD62B SNORD63 SNORD65 SNORD66 SNORD69 SNORD70 SNORD71 SNORD73A SNORD83A SNORD83B SNORD84 SNORD86 SNORD87
SNORD88A SNORD88B SNORD89 SNORD93 SNORD94 SNORD95 SNORD96A snoZ196 SNPH SNRK SNRNP200 SNRNP25 SNRNP27 SNRNP35 SNRNP40 SNRNP48 SNRNP70 SNRPA SNRPA1 SNRPA1-DT SNRPB SNRPB2 SNRPC SNRPCP11 SNRPD1
SNRPD2 SNRPD3 SNRPE SNRPEP8 SNRPF SNRPF-DT SNRPG SNRPN SNTA1 SNTB1 SNTB1-AS2 SNTB2 SNTG1 SNTG2 SNTG2-AS1 SNTN SNU13 SNUPN SNURF SNW1 SNX1 SNX10 SNX10-AS1 SNX11 SNX12
SNX13 SNX14 SNX15 SNX16 SNX17 SNX18 SNX18P27 SNX19 SNX2 SNX20 SNX21 SNX22 SNX24 SNX25 SNX25P1 SNX27 SNX29 SNX29P2 SNX2P1 SNX2P2 SNX3 SNX30 SNX30-DT SNX31 SNX32
SNX33 SNX4 SNX5 SNX6 SNX7 SNX8 SNX9 SNX9-AS1 SOAT1 SOAT2 SOBP SOCS1 SOCS2 SOCS2-AS1 SOCS3 SOCS3-DT SOCS4 SOCS5 SOCS5P2 SOCS5P5 SOCS6 SOCS7 SOD1 SOD1P3 SOD2
SOD3 SOFU1 SOHLH1 SOHLH2 SON SORBS1 SORBS2 SORBS2-AS1 SORBS3 SORCS1 SORCS2 SORCS3 SORD SORD2P SORL1 SORL1-AS1 SORT1 SOS1 SOS2 SOST SOWAHA SOWAHB SOWAHC SOWAHD SOX1
SOX1-OT SOX10 SOX11 SOX12 SOX13 SOX14 SOX15 SOX17 SOX18 SOX2 SOX2-OT SOX21 SOX21-AS1 SOX3 SOX30 SOX5 SOX6 SOX7 SOX7-AS1 SOX8 SOX9 SOX9-AS1 SP1 SP100 SP110
SP140 SP140L SP2 SP3 SP4 SP5 SP6 SP7 SP8 SP9 SPA17 SPAAR SPACA3 SPACA5 SPACA6 SPACA6-AS1 SPACA9 SPAG1 SPAG16 SPAG17 SPAG4 SPAG5 SPAG6 SPAG7 SPAG8
SPAG9 SPANXB1 SPARC SPARCL1 SPART SPART-AS1 SPAST SPATA1 SPATA12 SPATA13 SPATA16 SPATA17 SPATA17-AS1 SPATA18 SPATA19 SPATA2 SPATA20 SPATA22 SPATA24 SPATA2L SPATA3 SPATA3-AS1 SPATA31D5P SPATA31E1 SPATA31F1
SPATA31G1 SPATA31H1 SPATA32 SPATA33 SPATA4 SPATA41 SPATA42 SPATA45 SPATA46 SPATA6 SPATA6L SPATA7 SPATA9 SPATC1 SPATC1L SPATS1 SPATS2 SPATS2L SPC24 SPC25 SPCS1 SPCS2 SPCS2P1 SPCS3 SPCS3-AS1
SPDEF SPDL1 SPDYA SPDYC SPECC1 SPECC1-DT SPECC1L SPECC1L-ADORA2A SPECC1P2 SPEF1 SPEF2 SPEG SPEM1 SPEM3 SPEN SPEN-AS1 SPESP1 SPG11 SPG21 SPHK1 SPHK2 SPHKAP SPI1 SPIB SPICE1
SPICP4 SPIDR SPIN1 SPIN2A SPIN2B SPIN3 SPIN4 SPINDOC SPINK1 SPINK13 SPINK2 SPINK4 SPINK5 SPINK6 SPINK7 SPINK9 SPINT1 SPINT1-AS1 SPINT2 SPINT3 SPIRE1 SPIRE2 SPMAP2 SPMAP2L SPMIP1
SPMIP11 SPMIP3 SPMIP3P1 SPMIP4 SPMIP5 SPMIP6 SPMIP8 SPMIP9 SPN SPNS1 SPNS2 SPNS3 SPO11 SPOCD1 SPOCK1 SPOCK2 SPOCK3 SPON1 SPON2 SPOP SPOPL SPOUT1 SPP1 SPPL2A SPPL2B
SPPL2C SPPL3 SPPL3P1 SPR SPRED1 SPRED2 SPRED3 SPRING1 SPRING1P3 SPRR1B SPRR2B SPRR2E SPRR5 SPRTN SPRY1 SPRY2 SPRY3 SPRY4 SPRYD3 SPRYD4 SPRYD7 SPSB1 SPSB3 SPSB4 SPTA1
SPTAN1 SPTB SPTBN1 SPTBN2 SPTBN4 SPTBN5 SPTLC1 SPTLC2 SPTLC3 SPTSSA SPTSSB SPTY2D1 SPX SQLE SQLE-DT SQOR SQSTM1 SRA1 SRARP SRBD1 SRC SRCAP SRCAP-AS1 SRCIN1 SRD5A1
SRD5A2 SRD5A2P1 SRD5A3 SRD5A3-AS1 SREBF1 SREBF2 SREK1 SREK1IP1 SREK1IP1P2 SRF SRFBP1 SRGAP1 SRGAP2 SRGAP2B SRGAP2C SRGAP3 SRGAP3-AS3 SRGAP3-AS4 SRGN SRI SRL SRM SRMS SRP14 SRP14-DT
SRP14P2 SRP19 SRP54 SRP68 SRP72 SRP72P1 SRP72P2 SRP9 SRPK1 SRPK2 SRPK2P1 SRPK3 SRPRA SRPRB SRPX SRPX2 SRR SRRD SRRM1 SRRM2 SRRM2-AS1 SRRM3 SRRM4 SRRM4-AS1 SRRM5
SRRT SRSF1 SRSF10 SRSF11 SRSF12 SRSF2 SRSF2P1 SRSF3 SRSF4 SRSF5 SRSF6 SRSF7 SRSF8 SRSF8CP SRSF9 SRXN1 SS18 SS18L1 SS18L2 SSB SSBL3P SSBL5P SSBL6P SSBP1 SSBP2
SSBP3 SSBP3-AS1 SSBP3P5 SSBP4 SSC4D SSC5D SSH1 SSH2 SSH3 SSNA1 SSPN SSPN-AS1 SSPOP SSR1 SSR1P2 SSR2 SSR3 SSR4 SSR4P1 SSRP1 SST SSTR1 SSTR2 SSTR3 SSTR5
SSTR5-AS1 SSU72 SSU72-AS1 SSUH2 SSX1 SSX2IP ST13 ST13P20 ST14 ST18 ST18-AS3 ST20 ST20-MTHFS ST3GAL1 ST3GAL2 ST3GAL3 ST3GAL4 ST3GAL5 ST3GAL6 ST6GAL1 ST6GAL2 ST6GALNAC1 ST6GALNAC2 ST6GALNAC2P1 ST6GALNAC3
ST6GALNAC4 ST6GALNAC5 ST6GALNAC6 ST6GALNAC6-1 ST7-AS1 ST7-AS2 ST7-OT4 ST7L ST8SIA1 ST8SIA2 ST8SIA3 ST8SIA4 ST8SIA5 ST8SIA5-DT ST8SIA6 ST8SIA6-AS1 STAB1 STAB2 STAC STAC2 STAG1 STAG1-DT STAG2 STAG3 STAG3L1
STAG3L3 STAG3L4 STAG3L5P STAM STAM-DT STAM2 STAMBP STAMBPL1 STAP1 STAP2 STAR STARD10 STARD13 STARD13-AS STARD3 STARD3NL STARD4 STARD4-AS1 STARD5 STARD6 STARD7 STARD8 STARD9 STAT1 STAT2
STAT3 STAT4 STAT4-AS1 STAT5A STAT5B STAT6 STAU1 STAU2 STAU2-AS1 STBD1 STC2 STEAP1 STEAP1B-AS1 STEAP2 STEAP2-AS1 STEAP3 STEAP4 STEEP1 STIL STIM1 STIM1-AS1 STIM2 STIM2-AS1 STIMATE STIMATE-MUSTN1
STING1 STIP1 STK10 STK11 STK11IP STK16 STK17A STK17B STK24 STK25 STK26 STK3 STK31 STK32A STK32B STK32C STK33 STK35 STK36 STK38 STK38L STK39 STK4 STK4-DT STK40
STKLD1 STMN1 STMN2 STMN3 STMND1 STMP1 STN1 STOM STOML1 STOML2 STOML3 STON1 STON1-GTF2A1L STON2 STOX1 STOX2 STPG1 STPG2 STPG3 STPG3-AS1 STPG4 STRA6 STRA8 STRADA STRADB
STRAP STRBP STRC STRIP1 STRIP2 STRN STRN3 STRN4 STS STT3A STT3A-AS1 STT3B STUB1 STUB1-DT STUM STX10 STX11 STX12 STX16 STX16-NPEPL1 STX17 STX18 STX18-AS1 STX18-IT1 STX18P1
STX19 STX1A STX1B STX2 STX3 STX4 STX5 STX5-DT STX6 STX7 STX8 STXBP1 STXBP2 STXBP3 STXBP4 STXBP5 STXBP5-AS1 STXBP5L STXBP6 STYK1 STYX STYXL1 STYXL2 SUB1 SUCLA2
SUCLA2-AS1 SUCLG1 SUCLG2 SUCLG2-DT SUCO SUDS3 SUFU SUGCT SUGCT-AS1 SUGP1 SUGP2 SUGT1 SUGT1-DT SUGT1P1 SUGT1P3 SUGT1P4-STRA6LP SUGT1P4-STRA6LP-CCDC180 SULF1 SULF2 SULT1A1 SULT1A2 SULT1B1 SULT1C2 SULT1C2P2 SULT2A1
SULT2B1 SULT4A1 SULT6B1 SUMF2 SUMO1 SUMO2 SUMO2P12 SUMO2P16 SUMO2P19 SUMO3 SUMO4 SUN1 SUN2 SUN3 SUN5 SUOX SUPT16H SUPT20H SUPT20HL2 SUPT3H SUPT4H1 SUPT5H SUPT6H SUPT7L SUPV3L1
SURF1 SURF2 SURF4 SURF6 SUSD1 SUSD2 SUSD3 SUSD4 SUSD5 SUSD6 SUV39H1 SUV39H2 SUZ12 SV2A SV2B SV2C SVBP SVEP1 SVIL SVIL-AS1 SVIP SVOP SVOPL SWAP70 SWI5
SWSAP1 SWT1 SYAP1 SYBU SYCE1 SYCE1L SYCE2 SYCE3 SYCN SYCP1 SYCP2 SYCP2L SYDE1 SYDE2 SYF2 SYF2P2 SYK SYMPK SYN1 SYN2 SYN3 SYNC SYNCRIP SYNCRIPP1 SYNDIG1
SYNDIG1L SYNE1 SYNE2 SYNE3 SYNE3-AS1 SYNE4 SYNGAP1 SYNGR1 SYNGR2 SYNGR3 SYNGR4 SYNJ1 SYNJ2 SYNJ2-IT1 SYNJ2BP SYNJ2BP-COX16 SYNM SYNPO SYNPO2 SYNPO2L SYNPO2L-AS1 SYNPR SYNRG SYP SYP-AS1
SYPL1 SYPL1P2 SYPL2 SYS1 SYS1-DBNDD2 SYSRN SYT1 SYT10 SYT11 SYT12 SYT13 SYT14 SYT16 SYT17 SYT2 SYT3 SYT4 SYT5 SYT6 SYT7 SYT8 SYT9 SYT9-AS1 SYTL1 SYTL2
SYTL3 SYTL4 SYTL5 SYVN1 SZRD1 SZT2 SZT2-AS1 TAAR3P TAAR6 TAB1 TAB2 TAB3 TAC1 TAC3 TACC1 TACC2 TACC3 TACO1 TACR1 TACR1-AS1 TACR2 TACR3 TACSTD2 TADA1 TADA2A
TADA2B TADA3 TAF1 TAF10 TAF11 TAF12 TAF13 TAF15 TAF1A TAF1A-AS1 TAF1B TAF1C TAF1D TAF1L TAF2 TAF3 TAF4 TAF4B TAF5 TAF5L TAF5LP1 TAF6 TAF6L TAF7 TAF7L
TAF8 TAF9 TAF9B TAFA1 TAFA2 TAFA3 TAFA4 TAFA5 TAFAZZIN TAGAP TAGAP-AS1 TAGLN TAGLN2 TAGLN2P2 TAGLN3 TAL1 TAL2 TALDO1 TAMALIN TAMM41 TANAR TANC1 TANC2 TANGO2 TANGO6

Factor: MYC (MYC proto-oncogene, bHLH transcription factor)
